Organism: Xenopus laevis
Source: Alliance of Genome Resources disease annotations
Evidence codes: IEA electronic annotation

Associated genes (5):
- ndufa11.L (NADH:ubiquinone oxidoreductase subunit A11 L homeolog): implicated via orthology, IEA based on NDUFA11 (Hsa)
- col6a3.S (collagen type VI alpha 3 chain S homeolog): implicated via orthology, IEA based on COL6A3 (Hsa)
- col6a3.L (collagen type VI alpha 3 chain L homeolog): implicated via orthology, IEA based on COL6A3 (Hsa)
- ddb1.S (damage-specific DNA binding protein 1 S homeolog): implicated via orthology, IEA based on DDB1 (Hsa)
- ndufa11.S (NADH:ubiquinone oxidoreductase subunit A11 S homeolog): implicated via orthology, IEA based on NDUFA11 (Hsa)

Further genes annotated to more specific terms (112):
- aifm1.L (apoptosis inducing factor, mitochondria associated 1 L homeolog)
- ankk1.L (ankyrin repeat and kinase domain containing 1 L homeolog)
- ap4e1.S (adaptor related protein complex 4 subunit epsilon 1 S homeolog)
- aptx.L (aprataxin L homeolog)
- arpc4.L (actin related protein 2/3 complex subunit 4 L homeolog)
- arpc4.S (actin related protein 2/3 complex subunit 4 S homeolog)
- cacna1c.L (calcium channel, voltage-dependent, L type, alpha 1C subunit L homeolog)
- cacna1c.S (calcium channel, voltage-dependent, L type, alpha 1C subunit S homeolog)
- cacna1i.L (calcium channel, voltage-dependent, T type, alpha 1I subunit L homeolog)
- cacna1i.S (calcium channel, voltage-dependent, T type, alpha 1I subunit S homeolog)
- cct3.S (chaperonin containing TCP1 subunit 3 S homeolog)
- chd3.L (chromodomain helicase DNA binding protein 3 L homeolog)
- chd3.S (chromodomain helicase DNA binding protein 3 S homeolog)
- cnot1.L (CCR4-NOT transcription complex subunit 1 L homeolog)
- cnot1.S (CCR4-NOT transcription complex subunit 1 S homeolog)
- cntnap2.L (contactin associated protein 2 L homeolog)
- cntnap2.S (contactin associated protein 2 S homeolog)
- dcdc2.L (doublecortin domain containing 2 L homeolog)
- dcdc2.S (doublecortin domain containing 2 S homeolog)
- dhx30.L (DEAH-box helicase 30 L homeolog)
- dhx30.S (DEAH-box helicase 30 S homeolog)
- diaph3.L (diaphanous related formin 3 L homeolog)
- dnaaf4.L (dynein axonemal assembly factor 4 L homeolog)
- drd2.L (dopamine receptor D2 L homeolog)
- drd2.S (dopamine receptor D2 S homeolog)
- drd4.L (dopamine receptor D4 L homeolog)
- drd4.S (dopamine receptor D4 S homeolog)
- eef1d.L (eukaryotic translation elongation factor 1 delta (guanine nucleotide exchange protein) L homeolog)
- eef1d.S (eukaryotic translation elongation factor 1 delta (guanine nucleotide exchange protein) S homeolog)
- f5.L (coagulation factor V (proaccelerin, labile factor) L homeolog)
- fbxw7.L (F-box and WD repeat domain containing 7 L homeolog)
- fbxw7.S (F-box and WD repeat domain containing 7 S homeolog)
- fdxr.L (ferredoxin reductase L homeolog)
- fdxr.S (ferredoxin reductase S homeolog)
- flvcr1.L (FLVCR choline and heme transporter 1 L homeolog)
- flvcr1.S (FLVCR choline and heme transporter 1 S homeolog)
- foxp1.L (forkhead box P1 L homeolog)
- foxp1.S (forkhead box P1 S homeolog)
- foxp2.L (forkhead box P2 L homeolog)
- foxp2.S (forkhead box P2 S homeolog)
- gabbr1.L (gamma-aminobutyric acid (GABA) B receptor, 1 L homeolog)
- gabbr1.S (gamma-aminobutyric acid (GABA) B receptor, 1 S homeolog)
- gamt.L (guanidinoacetate N-methyltransferase L homeolog)
- gamt.S (guanidinoacetate N-methyltransferase S homeolog)
- gatm.L (glycine amidinotransferase (L-arginine:glycine amidinotransferase) L homeolog)
- gatm.S (glycine amidinotransferase (L-arginine:glycine amidinotransferase) S homeolog)
- gnai1.L (guanine nucleotide binding protein (G protein), alpha inhibiting activity polypeptide 1 L homeolog)
- gnai1.S (guanine nucleotide binding protein (G protein), alpha inhibiting activity polypeptide 1 S homeolog)
- gon4l.L (gon-4-like L homeolog)
- gon4l.S (gon-4-like S homeolog)
- gria2.L (glutamate receptor, ionotropic, AMPA 2 L homeolog)
- gria2.S (glutamate receptor, ionotropic, AMPA 2 S homeolog)
- ikbkg.L (inhibitor of nuclear factor kappa B kinase subunit gamma L homeolog)
- inpp4a.L (inositol polyphosphate-4-phosphatase type I A L homeolog)
- inpp4a.S (inositol polyphosphate-4-phosphatase type I A S homeolog)
- madd.L (MAP-kinase activating death domain L homeolog)
- madd.S (MAP-kinase activating death domain S homeolog)
- med16.L (mediator complex subunit 16 L homeolog)
- med16.S (mediator complex subunit 16 S homeolog)
- mef2c.L (MADS box transcription enhancer factor 2, polypeptide C (myocyte enhancer factor 2C) L homeolog)
- mef2c.S (MADS box transcription enhancer factor 2, polypeptide C (myocyte enhancer factor 2C) S homeolog)
- meis2.L (Meis homeobox 2 L homeolog)
- meis2.S (Meis homeobox 2 S homeolog)
- nav3.L (neuron navigator 3 L homeolog)
- nav3.S (neuron navigator 3 S homeolog)
- ntng2.L (netrin G2 L homeolog)
- ntng2.S (netrin G2 S homeolog)
- otof.L (otoferlin L homeolog)
- otof.S (otoferlin S homeolog)
- pik3r5.L (phosphoinositide-3-kinase regulatory subunit 5 L homeolog)
- pik3r5.S (phosphoinositide-3-kinase regulatory subunit 5 S homeolog)
- pnkp.S (polynucleotide kinase 3'-phosphatase S homeolog)
- polg.L (polymerase (DNA) gamma, catalytic subunit L homeolog)
- prps1.L (phosphoribosyl pyrophosphate synthetase 1 L homeolog)
- rnf168.L (ring finger protein 168, E3 ubiquitin protein ligase L homeolog)
- rnf168.S (ring finger protein 168, E3 ubiquitin protein ligase S homeolog)
- sel1l.L (SEL1L adaptor subunit of SYVN1 ubiquitin ligase L homeolog)
- sel1l.S (SEL1L adaptor subunit of SYVN1 ubiquitin ligase S homeolog)
- setd1a.L (SET domain containing 1A L homeolog)
- setd1a.S (SET domain containing 1A S homeolog)
- setx.L (senataxin L homeolog)
- slc6a4.L (solute carrier family 6 (neurotransmitter transporter), member 4 L homeolog)
- slc6a4.S (solute carrier family 6 (neurotransmitter transporter), member 4 S homeolog)
- slc6a4l.L (solute carrier family 6 (neurotransmitter transporter), member 4 like L homeolog)
- slc6a4l.S (solute carrier family 6 (neurotransmitter transporter), member 4 like S homeolog)
- smg9.S (SMG9 nonsense mediated mRNA decay factor S homeolog)
- stim1.L (stromal interaction molecule 1 L homeolog)
- stim1.S (stromal interaction molecule 1 S homeolog)
- syn1.L (synapsin I L homeolog)
- syn1.S (synapsin I S homeolog)
- taf8.S (TATA-box binding protein associated factor 8 S homeolog)
- tanc2.L (tetratricopeptide repeat, ankyrin repeat and coiled-coil containing 2 L homeolog)
- tanc2.S (tetratricopeptide repeat, ankyrin repeat and coiled-coil containing 2 S homeolog)
- thumpd1.L (THUMP domain containing 1 L homeolog)
- thumpd1.S (THUMP domain containing 1 S homeolog)
- tiam1.L (T cell lymphoma invasion and metastasis L homeolog)
- tiam1.S (T cell lymphoma invasion and metastasis S homeolog)
- timm8a.L (translocase of inner mitochondrial membrane 8A L homeolog)
- tm4sf20.L (transmembrane 4 L six family member 20 L homeolog)
- tm4sf20.S (transmembrane 4 L six family member 20 S homeolog)
- tmem43.L (transmembrane protein 43 L homeolog)
- tnpo2.L (transportin 2 L homeolog)
- tnpo2.S (transportin 2 S homeolog)
- tnrc6b.L (trinucleotide repeat containing 6B L homeolog)
- tnrc6b.S (trinucleotide repeat containing 6B S homeolog)
- ube4a.L (ubiquitination factor E4A L homeolog)
- ube4a.S (ubiquitination factor E4A S homeolog)
- ywhaz.L (tyrosine 3-monooxygenase/tryptophan 5-monooxygenase activation protein zeta L homeolog)
- ywhaz.S (tyrosine 3-monooxygenase/tryptophan 5-monooxygenase activation protein zeta S homeolog)
- zc4h2.L (zinc finger, C4H2 domain containing L homeolog)
- zc4h2.S (zinc finger, C4H2 domain containing S homeolog)
- znf142.L (zinc finger protein 142 L homeolog)

Disease: communication disorder
A specific developmental disorder that involves specific developmental disorders of speech and language.
Identifier: DOID:2033
Synonyms: Acquired Communication Disorder; acquired communication disorders; Childhood Communication Disorder; childhood communication disorders; Communication Disabilities; Communication Disability
Parent terms: is a specific developmental disorder; is a Neurobehavioral Manifestations; is a Neurodevelopmental Disorders
Child terms with annotated genes: agnosia (24); learning disability (18); speech disorder (34); language disorder (54)
